# ZNF281 (zinc finger protein 281)

Organism: Homo sapiens
Source: LncTarD

Negatively regulated targets (4):
- PROM1 (prominin 1): Malignant glioma, cell invasion(-);self-renewal(-); PMID 30509101
- POU5F1 (POU class 5 homeobox 1): Malignant glioma, cell invasion(-);self-renewal(-); PMID 30509101
- Nestin: Malignant glioma, cell invasion(-);self-renewal(-); PMID 30509101
- NANOG (Nanog homeobox): Malignant glioma, cell invasion(-);self-renewal(-); PMID 30509101
